Phenotype: delayed eyelid fusion
Species: Mus musculus
Database: Mouse Genome Informatics, Mammalian Phenotype annotations of single-gene genotypes
Description: later than average time of the joining of the upper and lower thin folds of skin and muscle that cover the exposed portion of the eye
Identifier: MP:0009265
Synonyms: delayed blepharon fusion; delayed eye lid fusion; delayed palpebral fusion
Parent terms: is a abnormal eyelid fusion

Genes whose perturbation gives this phenotype (4):
- Tbx10 (T-box 10): Tbx10<Dc>/Tbx10<Dc> PMID:15118109
- Axd (axial defects): Axd/Axd PMID:21262862
- Pax6 (paired box 6): Pax6<Sey>/Pax6<+> PMID:11481423
- Igf2 (insulin-like growth factor 2): Igf2<tm1Rob>/Igf2<+> PMID:9389646
